Organism: Mus musculus
Source: miEAA, GO Annotations indirect mature

microRNAs (33):
mmu-miR-10a-5p, mmu-miR-10b-5p, mmu-miR-124-3p, mmu-miR-124-5p, mmu-miR-136-5p, mmu-miR-145a-5p, mmu-miR-17-5p, mmu-miR-181a-5p, mmu-miR-181b-5p, mmu-miR-181c-5p, mmu-miR-181d-5p, mmu-miR-185-5p, mmu-miR-1943-5p, mmu-miR-1a-3p, mmu-miR-20a-5p, mmu-miR-31-5p, mmu-miR-324-3p, mmu-miR-329-3p, mmu-miR-338-3p, mmu-miR-3473a, mmu-miR-362-3p, mmu-miR-377-3p, mmu-miR-466f-3p, mmu-miR-466i-3p, mmu-miR-466q,
mmu-miR-494-3p, mmu-miR-5126, mmu-miR-541-5p, mmu-miR-543-3p, mmu-miR-758-3p, mmu-miR-7a-5p, mmu-miR-7b-5p, mmu-miR-882

microRNA set: epidermis morphogenesis (GO:0048730)
